Organism: Schizosaccharomyces pombe
Source: Gene Ontology annotations
Aspect: molecular function
Evidence codes: IC inferred by curator

Genes annotated directly (5):
- elg1 (DNA replication factor C complex subunit Elg1): enables, IC PMID:16040599
- rfc2 (DNA replication factor C complex subunit Rfc2): enables, IC PMID:16040599
- rfc3 (DNA replication factor C complex subunit Rfc3): enables, IC PMID:16040599
- rfc4 (DNA replication factor C complex subunit Rfc4): enables, IC PMID:16040599
- rfc5 (DNA replication factor C complex subunit Rfc5): enables, IC PMID:16040599

GO term: DNA clamp unloader activity
Facilitating the opening of the ring structure of the PCNA complex, or any of the related sliding clamp complexes, and their removal from the DNA duplex, driven by ATP hydrolysis.
Identifier: GO:0061860
Synonyms: DNA clamp unloading activity
Parent terms: is a ATP-dependent activity, acting on DNA
